Organism: Homo sapiens
Source: Harmonizome dataset DGIdb Drug Targets 2026
Set type: drug
Association: protein-drug associations by data aggregation and curation
Measurement: association by data aggregation

Genes (7):
- BLM (BLM RecQ like helicase)
- THRB (thyroid hormone receptor beta)
- RECQL (RecQ like helicase)
- APEX1 (apurinic/apyrimidinic endodeoxyribonuclease 1)
- POLB (DNA polymerase beta)
- BAZ2B (bromodomain adjacent to zinc finger domain 2B)
- MAPT (microtubule associated protein tau)

Set: ROSMARINIC ACID
The 1-carboxy-2-(2,4-dihydroxyphenyl)ethyl ester of trans-caffeic acid. (Chemical Entities of Biological Interest Ontology, CHEBI_17226)
Link: https://dgidb.org/results?searchType=drug&searchTerms=ROSMARINIC ACID
